Organism: Caenorhabditis elegans
Source: UniBind robust binding sites
Method: ChIP-seq peaks with a well-placed motif match, within 500 bases of a transcription start site

Genes with a site, most supported first (781):
Y48G1C.8, Y95B8A.6, pde-6, Y34D9A.8, gsa-1, smo-1, F37F2.2, F37F2.4, Y71G12B.37, pghm-1, emr-1, tub-2, Y71G12A.5, mcm-4, Y39G10AR.32, dot-1.1, F23C8.13, F32B5.7, F32B5.13, W10C8.8, W10C8.12, Y71F9AL.21, trap-1, vbh-1, mrpl-17,
nol-58, zip-4, lin-59, larp-5, azin-1, F55C7.2, suco-1, R12E2.13, met-1, rpl-41.2, npp-6, spd-5, tent-5, zipt-11, npp-7, unc-40, hrpk-1, snt-4, K06A5.10, sulp-1, let-607, D2092.13, F08B6.6, K02F2.5, K02F2.8,
K02F2.11, F15C11.5, mstr-1, F22D6.14, C26C6.12, taf-5, F30F8.5, T22C1.1, jph-1, T22C1.15, T28B8.1, T02E1.2, ZK265.10, pas-4, rpb-3, C36B1.16, cids-2, F36A2.7, pabp-2, vps-72, F46A9.8, F46A9.11, lin-53, nra-2, rsl-24D1,
C16C2.7, C16C2.8, cox-5B, epg-8, his-67, his-68, rae-1, ncs-2, Y106G6E.7, F59C6.15, F59C6.19, pash-1, eif-3.E, B0205.9, rsr-1, sri-5, eif-2Bbeta, Y47H9C.8, C15C6.3, pri-2, W02D9.2, vps-25, Y18D10A.4, ciao-1, tba-2,
smu-1, rpr-1, Y87G2A.1, Y87G2A.18, mir-1824, W09C5.1, ints-4, scpr-1, gpap-1, F47G4.10, F47G4.13, K05C4.7, rps-26, tmem-107, F39B2.14, gmeb-1, mir-8186.1, mir-8186.2, scc-2, T27A1.1, Y51H7C.7, C08F1.8, usp-39, T11F1.10, lido-7,
K08A2.2, W09G10.t1, W09G10.9, col-72, dnc-3, F54D10.5, rpn-11, unc-85, dnj-9, citk-2, vhp-1, F08B1.8, F09E5.9, F09E5.11, bmy-1, F09E5.18, F09E5.19, ndx-6, sls-2.2, C17C3.23, C18A3.22, sls-2.1, B0034.8, B0034.16, F40H3.12,
F40H3.15, T24H7.6, phb-2, F13H8.2, set-4, rsp-5, snr-3, ssup-72, cyn-10, mir-8192, pdl-1, C27H5.9, C27H5.10, cul-4, F35D2.16, lin-5, dbt-1, C08B11.11, C08B11.13, cct-1, mig-5, iff-2, col-38, rpl-5, F54C9.15,
F54C9.16, F54C9.17, T24B8.3, 21ur-14806, T24B8.22, wee-1.3, 21ur-12807, aakg-5, mtcu-2, daf-19, mdt-22, clpp-1, myrf-1, F59B10.7, cdc-48.1, C06A1.9, M106.6, C09D8.8, F33A8.11, nuo-1, rpl-36A, C09H10.11, C09H10.13, K07C10.2, K07C10.6,
rsf-1, nduf-11, pigm-1, B0491.6, rsp-1, rsp-2, din-1, F07A11.10, F07A11.15, ZK20.8, F44E5.14, F44E5.4, F44E5.5, dna-2, patr-1, mir-42, mir-43, mir-44, ZK930.12, Y17G7B.25, Y17G7B.18, tag-281, sup-6, F58G1.11, F58G1.12,
F18A11.5, hpr-17, F32A11.1, tbc-14, pqn-27, E01G4.7, F54F11.1, cup-14, ndub-8, mcd-1, citk-1, lem-2, W03H9.2, nurf-1, mir-5595, lfor-1, W01D2.3, W01D2.7, W01D2.9, hpo-29, T19C3.11, Y82E9BR.3, Y82E9BR.27, Y82E9BR.30, Y67D2.2,
eelo-1, Y22D7AR.t1, rps-15A, polh-1, rbc-2, ndua-8, Y54F10AM.15, apb-1, cox-6B, Y71H2AM.20, nduf-9, mir-4936, elmd-1, hecw-1, C56G7.t1, C56G7.4, C34C12.8, rpl-3, tif-1A, C36E8.11, snpc-3.4, E03A3.11, R07E5.16, acy-1, F17C8.10,
B0393.8, rpsa-1, rbg-3, B0393.12, fbxl-2, C35D10.19, F26F4.14, C27F2.9, C27F2.12, wip-1, pcf-11, linc-2, C45G9.2, C45G9.11, F54D8.7, cah-1, F48E8.8, hach-1, nmad-1, ucr-1, ddx-15, C05D2.12, C05D2.13, arf-1, ida-1,
B0244.14, Y37B11A.3, alh-9, cct-6, rpn-2, C23G10.7, F47D12.9, txdc-9, mrps-17, mdh-2, F20H11.4, rbf-1, rps-21, 21ur-10581, 21ur-7304, ndus-8, mir-2214, B0361.13, F08F8.10, C30A5.15, C04D8.2, C04D8.4, F54F2.13, F44E2.9, mir-90,
K01F9.7, ZK637.14, ZK643.9, ZK512.12, T26G10.1, pir-2, clu-1, prp-40, unc-16, ZK1098.13, ubc-7, C07A9.9, vha-1, rgs-1, C05B5.13, ttll-4, cnk-1, mev-1, jmjd-4, enu-3.1, smrd-1, ecps-1, sip-1, sly-1, F43D9.8,
F43D9.9, pde-12, fbxb-85, hex-3, tmie-1, Y48A6B.3, fipr-17, rsa-2, sls-2.14, sls-2.15, sup-35, Y48A6C.4, T28D6.5, tba-7, T28D6.10, T28D6.13, T28D6.15, Y41C4A.17, C18D11.3, pifk-1A, glel-1, his-72, snr-6, ani-1, cccp-1,
Y111B2A.25, mrg-1, spcs-2, cox-5A, Y39E4B.6, klp-19, slc-36.1, ant-1.1, set-16, drr-2, daf-1, rps-24, pig-1, rpl-15, K11H12.8, rbm-39, atg-3, Y55F3AR.2, cct-8, Y55F3AR.4, C09E9.1, Y77E11A.7, rps-28, Y41D4A.4, Y41D4A.6,
cmk-1, F55A8.5, hrpu-2, trap-3, Y38F2AR.16, Y38F2AR.17, manf-1, Y54G2A.68, Y54G2A.69, eel-1, Y67D8C.16, hrpa-1, unc-33, F28F9.15, hlh-30, pcn-1, nhr-78, rpl-7A, set-21, Y24D9A.9, K08F11.6, rpl-18A, Y17G9B.5, W03F8.4, lntl-1,
21ur-4276, 21ur-9408, K02B2.37, hil-2, mir-8201, Y73B6BL.29, 21ur-12904, 21ur-6826, C01G5.25, dnj-11, F38A5.2, cest-5.1, C01B10.9, C01B10.46, vha-8, C17H12.2, C17H12.33, C17H12.31, 21ur-14312, 21ur-8870, C05B10.15, C05B10.19, C05B10.21, ruvb-2, tin-9.1,
ZC477.3, rde-8, F42C5.14, F42C5.16, mob-3, his-61, his-62, his-59, his-60, ric-3, czw-1, F20D12.12, unc-24, his-31, his-32, praf-3, nap-1, pdtf-1, T26A8.4, linc-126, mec-3, C02F4.11, ZK593.13, ZK593.14, lgg-2,
fkb-1, F36H1.13, M7.8, enpl-1, imp-2, H21P03.6, H21P03.7, sec-24.1, F12F6.13, F12F6.14, F40F11.3, F40F11.6, H01G02.8, H01G02.11, par-5, M117.3, M117.11, M117.12, mbk-2, unc-26, nspg-9, dld-1, LLC1.120, 21ur-4094, 21ur-3468,
21ur-8862, Y57G11C.3, mrps-7, Y57G11C.22, 21ur-847, 21ur-12495, 21ur-13046, ntl-11, 21ur-8889, 21ur-10547, 21ur-1867, 21ur-8767, set-26, tsr-2, 21ur-8609, arf-6, Y116A8C.9, eelo-2, hsp-1, F26D10.23, F48G7.4, sti-1, trm-2A, wrb-1, Y50D4A.4,
C39F7.5, C39F7.7, spig-7, hsp-16.2, hsp-16.41, T10B5.3, knl-3, arrd-19, rft-2, pqn-51, K11D12.14, Y58A7A.5, Y58A7A.8, glb-32, Y47A7.2, ttc-37, F44E7.9, F26F12.3, syf-3, C10F3.16, seip-1, R01B10.7, W06H8.12, W06H8.13, W06H8.14,
W06H8.17, mrck-1, F31F7.5, F31F7.6, F31F7.8, T10H9.10, ZC404.1, F09G2.2, F09G2.14, C50E3.5, F19F10.11, lbp-4, C16D9.11, C08D8.3, C08D8.6, vps-60, atg-18, B0507.13, linc-69, F21C10.17, tos-1, ZK287.12, C27H6.5, ruvb-1, tofu-1,
C51E3.11, C51E3.12, nol-56, K07C5.11, sluh-7, F25D1.10, F25D1.11, lpd-9, erh-1, T28B11.4, T28B11.17, T28B11.18, T28B11.6, T28B11.15, T28B11.16, T28B11.21, T28B11.23, sec-61.G, eef-1G, ctf-4, atp-5, lmtr-3, mir-268, C06H2.10, T02E9.5,
T02E9.15, T02E9.19, cnb-1, F55C10.8, C55A6.1, C55A6.10, pafo-1, piit-1, sas-5, T27F2.5, T27F2.6, syx-5, F55A11.1, snr-4, C52E4.8, C52E4.14, gcy-33, F57F5.t1, F57F5.7, mir-87, F10C2.11, dpy-30, ZK863.11, F28C1.14, W04D2.4,
rbm-25, rpl-28, mrpl-49, T07F10.3, F57B1.5, tag-65, ccz-1, sel-10, cyn-1, C25D7.9, C25D7.17, C25D7.18, rpl-38, his-3, his-4, T10C6.19, efl-1, phf-14, E01B7.2, ints-5, Y39B6A.43, Y43F8B.2, Y43F8C.22, F26F2.7, tpan-1,
sbt-1, fkb-6, F31D4.2, unc-80, hrg-11.4, R04A9.t1, F28C10.3, rpl-11.2, AH9.7, linc-78, nhr-40, C14A11.9, M02F4.t1, M02F4.t2, M02F4.12, sec-3, ZK563.t1, ZK563.8, C01C4.3, C01C4.4, C01C4.6, F35A5.8, F47F2.8, vha-12, W01H2.8,
C24A8.7, C24A8.10, asb-2, T13H2.6, dnj-14, glit-1, DL2.1, DL2.2, F55D10.6, F55D10.7, T07F12.6, act-4, C31H2.6, C31H2.10, mans-3, hst-6, rga-8, Y34B4A.15, jkk-1, rgs-6, C41G11.15, C41G11.18, ctbp-1, 21ur-15624, F49E10.20,
hsp-3, T13C5.6, C14F11.14, spp-22, K08A8.20, K08A8.21, K08A8.28, K08A8.23, K08A8.29, unc-18, mec-7, ZK154.6, eef-1A.2, R03G5.8, C14F5.10, C14F5.11, npr-28, F40B5.2, R04E5.8, R04E5.9, C28G1.2, sec-15, C28G1.t1, C28G1.8, C28G1.9,
tmbi-4, T14B1.1, F15G9.5, bet-2, F57C7.9, F57C7.10, hst-2, C03A3.1, C03A3.2, snrp-40.1, T25C12.7, sto-4, Y71H9A.9, ucr-2.1, nmat-1, F57G12.6, F57G12.12, rgs-2, F16H9.6, mir-54, mir-55, F09A5.11, F09A5.15, K09A11.t1, R04D3.t2,
C04A11.t1, nkb-3, F55F3.9, C33G3.t2, C33G3.12, sym-4, M163.14, M163.20, eor-2, epn-1, T04C10.8, T04C10.9, C27C12.1, C27C12.4, ucr-2.2, 21ur-9904, F46F2.12, ser-2, rab-14, serp-1.1, F53H4.6, F09C8.4, ser-1, F59C12.t3, F59C12.9,
F59C12.11, C06G1.t1, T01C8.9, C30E1.9, ptrn-1, C36E6.2

Transcription factor: unc-86 (Transcription factor unc-86)
